GO term: glyceryl-ether monooxygenase activity
Species: Caenorhabditis elegans
Database: Gene Ontology annotations
Description: Catalysis of the reaction: 1-alkyl-sn-glycerol + O2 + (tetrahydrobiopterin/tetrahydropteridine) = 1-hydroxyalkyl-sn-glycerol + H2O + (dihydrobiopterin/dihydropteridine).
Identifier: GO:0050479
Parent terms: is a oxidoreductase activity, acting on paired donors, with incorporation or reduction of molecular oxygen, reduced pteridine as one donor, and incorporation of one atom of oxygen
Aspect: molecular function
Evidence codes: IBA biological aspect of ancestor; IEA electronic annotation; ISS sequence or structural similarity

Genes annotated directly (1):
- agmo-1 (Alkylglycerol monooxygenase): enables, IEA; ISS; IBA
